Structure: neuromere
Species: Mus musculus
Database: Alliance of Genome Resources curated wild-type expression
Identifier: EMAPA:38002
Parent terms: part of future brain; part of brain
Child terms with annotated genes: rhombomere (214); prosomere (54); mesomere (46)
Aspect: anatomical structure

Genes expressed here (1):
- Esr2 (estrogen receptor 2 (beta)): (TS20, immunohistochemistry) PMID:17159139

Further genes annotated to more specific terms (281):
Kctd11, Shox2, Tcf3, Fst, Foxd2, Hoxb3os, Evx1, Hoxa3, Nhlh2, Ntm, Ppp1cb, Sfrp1, Efnb2, Pbx1, Wnt7b, Foxp4, Foxp2, Cdx1, Epha4, Fzd9, Tfap2a, Nr2c2, Ctnnal1, Sox3, Mafb,
Nrg3, Jag1, Col5a1, Rara, Scube2, Sox14, Ebf1, Tbx10, Ctnna1, Notch1, Pax2, Mfng, Npy, Robo1, Zeb1, Wnt8b, Cntn2, Dmrta2, Tal1, Irx3, Zeb2, Hnf1b, Hoxd1, Nab1, Lhx2,
Isl1, Efnb1, En1, Pax3, Chd7, Ednrb, Celsr1, Pou3f1, Celsr3, Dlx2, Igdcc3, Cdh6, Hoxd4, Gad1, Tlx3, Notch2, Pax8, Erbb4, Tbx20, Dcc, Rbp1, Mest, Nkx6-3, Gbx2, Daam2,
Trh, Gja1, Ring1, Pdgfra, Gjb3, Lmx1b, Nhlh1, Olig1, Otx2, Ntng1, Epha2, Cyp26b1, Lrrn1, Hes5, Zbtb16, Irx2, Boc, Dach1, Dlg1, Sall3, Gata2, Sox10, Tns1, Shh, Hoxa4,
Zfp36l1, Msx3, Cited2, Kcna1, En2, Reln, Bhlhe22, Gabra2, Nkx2-2, Dbh, Nrg1, Spry1, Notch4, Gata3, Olfm1, Hoxb1, Bmp6, Prom1, Hoxa2, Atoh1, Sod1, Wnt8a, Barhl1, Myh10, Dll3,
Gpc4, Lhx1, Cdkn1a, Bhlhe40, Nts, Nkx1-2, Pbx2, Six3, Ezr, Rgs4, Panx1, Pax7, Enc1, Zic3, Gap43, Tubb3, Baiap2, Olig2, Slc6a3, Syt1, Mrtfb, Mecom, Prtg, Dbx1, Crabp1,
Efnb3, Phox2a, Dll1, Gli1, Npas3, Cdh4, Hoxd3, Lhx5, Ephb3, Calb2, Tjp1, Crabp2, Bmi1, Foxa2, Rnf220, Mycl, Id3, Ascl1, Rarb, Ccnd1, Hoxb3, Fjx1, Snai1, Ncam1, Casz1,
Lfng, Dmrta1, Isl2, Hoxb2, Tcf12, Fhod3, Sema3f, Pou3f2, Celsr2, Cyp26c1, Meis2, Pax6, Sfrp2, Mtrr, Neurod1, Pou6f2, Jun, Notch3, Nkx6-1, Gad2, Cyp26a1, Mab21l1, Sst, Irx1, Pknox1,
Nefm, Zfp503, Fgf10, Msx2, Fgf15, Epha7, Epha3, Foxd1, Dab2, Aff3, Fgf3, Tfap2b, Hes3, Phox2b, Penk, Wnt5a, Gdf11, Fbln1, Neurod4, Sox2, Bmpr1b, Aldoc, Smad2, Fgf18, Dscam,
Hoxb4, Fgf17, Mnx1, Ebf2, Ccnd2, Tmem35a, Pax5, Id4, Enpp2, Slc12a5, Sp5, Dmrtb1, Cyp1b1, Msx1, Tcof1, Wnt1, Ephb2, Neurog2, Smarca4, Ebf3, Zfp703, Cxcl5, Dlk1, Lhx3, Nr2f6,
Nab2, Tub, Lrrc4b, Gfra1, Olfml3, Eya3, Fgf8, Sox1, Kirrel2, Pcp4l1, Rprm, Egr2, Ca10, Nedd9, Pitx1, Fam117a, Myf5, Dmrt3, Ptch1, Zfhx3, Lmo1, Pou4f1, Tcf7l2, Tal2, Nnat,
Glra1, Dmbx1, Nrp1, Gbx1, Gsx1, Foxd3
